# Positive rheumatoid factor polyarthritis

Organism: Homo sapiens
Source: Enrichr library Rare Diseases AutoRIF ARCHS4 Predictions
Set type: genes associated with a disease
Resource: https://amp.pharm.mssm.edu/geneshot/

Genes (200):
ADA2, ADAM8, ADGRE2, ADORA2A, ADPRH, AMPD3, AOAH, APBB1IP, APOBR, APOL3, ARAP1, ARHGAP27, ARHGAP30, ARHGAP4, ARHGAP45, ARID5A, ARPC1B, ARRB2, BATF, BCL3, C1QA, C1QC, C3AR1, C5AR1, CCR1,
CCR5, CCRL2, CD14, CD274, CD4, CD40, CD48, CD53, CD68, CEBPB, CH507-9B2.1, CORO1A, CSF1R, CSK, CTSH, CTSS, CTSZ, CYBA, CYTH1, CYTH4, DHX58, DOCK2, DUSP2, EFHD2, EHD1,
ELF4, ELL, EMILIN2, FCER1G, FCGRT, FERMT3, FGR, FMNL1, GBP2, GMIP, GPR132, GPR84, GPSM3, GRAMD1A, GRN, HCK, HCLS1, HELZ2, HLA-A, HLA-B, HLA-DRB1, HLA-E, ICAM1, IFI30, IFI35,
IFNGR2, IL10RA, IL1RN, IL4R, IRF1, IRF5, IRF7, IRF9, ISG20, ITGAX, JAK3, LAPTM5, LCP1, LCP2, LGALS9, LILRA6, LILRB1, LILRB2, LILRB3, LILRB4, LILRB5, LITAF, LPXN, LSP1, LYN,
MAN2B1, MGAT1, MMP19, MOB3A, MOB3C, MSC, MX2, MYO1G, MYO9B, NCF1, NCF1B, NCF1C, NCF2, NCKAP1L, NFKB1, NFKB2, NFKBIE, NINJ1, NLRC5, NOD2, NPL, OAS1, OAS2, OGFR, OSCAR,
PARP10, PARP12, PARVG, PFKFB3, PIK3AP1, PIK3CD, PIK3R5, PILRA, PIM3, PLAUR, PLEK, PLEKHO1, PLEKHO2, PML, PPM1M, PPP1R18, PRKCD, PTPN6, RAC2, RAPGEF1, RASAL3, RASSF5, RELB, RHOG, RIN3,
RNF19B, RPS6KA1, RUNX3, SAMSN1, SASH3, SBNO2, SH3BP1, SIGLEC1, SIGLEC9, SIRPA, SLAMF1, SLAMF7, SLC15A3, SLC2A6, SLC43A2, SMAP2, SOCS1, SOCS3, SPI1, SQOR, STAT5A, STAT6, STX11, STXBP2, SUSD6,
TAP1, TBXAS1, TCIRG1, TFEB, TGFB1, THEMIS2, TICAM1, TLR2, TNF, TNFAIP2, TNFAIP8, TNFRSF14, TNFRSF1B, TNIP1, TOM1, TRAF1, TRIM25, TYMP, TYROBP, UNC93B1, VASP, VAV1, WAS, WIPF1, ZC3H12A
